# PRDM16 (PR/SET domain 16)

Organism: Homo sapiens
Source: ChEA3 tissue library, other lower GI
Content: genes co-expressed with the factor in samples of this tissue

Co-expressed genes (300):
GATA5, GATA4, AC009014.3, HNF4A, SLC39A5, MYH14, ZFPM1, ISX, EPHX2, CHP2, MLN, IL17RE, LMTK1, USH1C, PLEKHG6, REEP6, MISP, CDHR5, MYO7B, PCK2, NHERF1, CEBPA, DDC, GATA6, HNF1A,
EFNA2, DHRS11, TMT1B, ACSS1, DOK4, PKLR, OTC, LRP5, VILL, CAMSAP3, NPC1L1, PLCB3, CDK18, TMEM150B, CRYL1, SIPA1L3, UCN3, SMIM24, CASR, AMN, BTBD17, SLC6A7, SLC6A19, NECTIN1, SCARB1,
UNC5CL, SFRP5, SCAMP5, FBXO2, EPPK1, VIL1, CDX2, NR1I2, PTPRF, PDX1, PBLD, B3GNT3, ERBB2, OGDH, GPD1, MMP15, RBP2, GPR142, ESPN, SRC, SCT, ABCC6, TMEM164, MYRF, FGFR3,
MAB21L4, NEUROG3, ENPP7, C1orf115, FOXA3, CORO2A, KCNK5, AC007325.2, TRIM14, CGN, GIP, IL22RA1, ERICH4, CYP2S1, MAPK13, NAGS, SLC9A3, SLC6A20, MNX1, PLEKHA6, AC098828.3, GUCD1, GSTM3P1, FOXP4, SYNPO,
ACO2, WNK2, HEBP1, EXOC3L4, C1orf116, MYO1A, PTK2B, FGFR4, MOGAT2, DGAT1, AKAP1, FBP1, TMPRSS2, EXOC3, CDHR2, NEURL1, RXRA, MYORG, MST1, GLTPD2, HKDC1, ST14, SLC20A2, GNA11, PRAG1,
ADGRB2, EPS8L3, PLEKHA7, PGM1, NHSL1, KHK, TEP1, CCL25, KLC4, ACVR1B, CAMK2N1, CIB2, SLC7A7, MGAT4B, FEV, TNIK, HEPH, ANO9, PPIP5K1, MTMR11, GDPD2, PDZD7, DUSP16, TNFRSF14, SLC5A9,
ANXA13, CYP2B7P, CES2, PRXL2B, CARD10, CRYBA2, RPS6KA1, CRACD, INAVA, PLEKHS1, ABR, ANPEP, INSM1, FOXA1, MLXIPL, PLA2G12B, HNRNPA3P16, TRIM10, GFRA3, STX3, CRAT, SCG2, BAHCC1, TNFRSF11A, GPRIN2,
CREB3L3, TMEM253, TKFC, AFG3L2, F7, SACK1E, PPARA, OIT3, CCL15, ACOX2, MAST3, GRAMD4, PIK3C2B, NIPSNAP1, LGALS4, ATRN, PRAP1, ACY3, SLC22A23, SOWAHA, RNF128, GUCY2C, IGSF3, OSBP2, ZNF219,
PRR15L, SFXN3, SPNS2, TMEM82, FCAMR, FCGRT, PRKCD, PNLIPRP2, UNC93A, CDH17, C2orf72, ITPKA, MYO1D, TJP2, CCK, MYO5B, SPINK1, ATP1A1, CYP27A1, CIDEB, MYO18A, CHRM4, SACK1G, THRA, SPATA31E1,
HADHA, FABP1, MUC13, FN3K, BTNL8, PPP1R1A, ZNF511-PRAP1, MFN2, PLAGL2, RAPGEFL1, NHSL3, CEACAM18, BTNL3, CAMK2G, CIMAP2, CERK, SLC25A20, SLC2A7, NGEF, CMIP, SEMA4G, RAB17, ARHGAP27, SMLR1, CLRN3,
RFLNA, C1orf226, PEPD, F2RL1, ANKS4B, NOL4L, NAT8B, PRKCZ, ARHGEF10L, SLC46A1, ARHGEF16, CEL, SLC39A4, TRIM21, PIPOX, NEO1, TPRG1L, ALDH18A1, SOX9, CELP, ABCG8, ABAT, GPR35, MTARC2, ADGRG5,
KBTBD11, FOXO6, PHRF1, FTCD, GRAMD1B, AQP12A, SLC28A1, LPIN2, SLC5A1, NELL2, GSTA1, DQX1, MYO15B, IYD, SMAD7, ACE2, ZZEF1, IGSF9, DGKQ, HECTD3, SDHA, URAD, SLC2A2, GATM, ERBB3
